Organism: Danio rerio
Source: FishEnrichr library GO Biological Process GeneRIF Predicted zscore
Set type: genes predicted for the term from their co-expression with genes already linked to it

Genes (95):
- ackr3b (atypical chemokine receptor 3b)
- ajuba (ajuba LIM protein)
- akt2 (AKT serine/threonine kinase 2)
- alcama (activated leukocyte cell adhesion molecule a)
- arhgap1 (Rho GTPase activating protein 1)
- ascl1a (achaete-scute family bHLH transcription factor 1a)
- barx1 (BARX homeobox 1)
- boc (BOC cell adhesion associated, oncogene regulated)
- cav1 (caveolin 1)
- ccdc136b (coiled-coil domain containing 136b)
- cdh2 (cadherin 2, type 1, N-cadherin (neuronal))
- cdon (cell adhesion associated, oncogene regulated)
- col12a1a (collagen, type XII, alpha 1a)
- col18a1a (collagen type XVIII alpha 1 chain a)
- col1a1a (collagen, type I, alpha 1a)
- col1a1b (collagen, type I, alpha 1b)
- col2a1b (collagen, type II, alpha 1b)
- col4a5 (collagen type IV alpha 5 chain)
- col4a6 (collagen, type IV, alpha 6)
- crabp2a (cellular retinoic acid binding protein 2, a)
- cyp26b1 (cytochrome P450 family 26 subfamily B member 1)
- dla (deltaA)
- dlx1a (distal-less homeobox 1a)
- dlx2a (distal-less homeobox 2a)
- dlx3b (distal-less homeobox 3b)
- dlx5a (distal-less homeobox 5a)
- dusp6 (dual specificity phosphatase 6)
- egfl7 (EGF like domain multiple 7)
- en2a (engrailed homeobox 2a)
- epha4a (eph receptor A4a)
- ephb4b (eph receptor B4b)
- ewsr1a (EWS RNA binding protein 1a)
- fabp7a (fatty acid binding protein 7, brain, a)
- fbn3 (fibrillin 3)
- fgfr2 (fibroblast growth factor receptor 2)
- foxc1a (forkhead box C1a)
- frem1b (Fras1 related extracellular matrix 1b)
- frem2a (FRAS1 related extracellular matrix 2a)
- frem3 (Fras1 related extracellular matrix 3)
- fus (FUS DNA/RNA binding protein)
- fzd2 (frizzled class receptor 2)
- fzd7a (frizzled class receptor 7a)
- gas6 (growth arrest specific 6)
- gbx2 (gastrulation brain homeobox 2)
- gli2a (GLI family zinc finger 2a)
- gpc4 (glypican 4)
- gsk3ba (glycogen synthase kinase 3 beta, genome duplicate a)
- hapln1a (hyaluronan and proteoglycan link protein 1a)
- hes1 (hes family bHLH transcription factor 1)
- hmcn2 (hemicentin 2)
- hoxd4a (homeobox D4a)
- igf2bp1 (insulin like growth factor 2 mRNA binding protein 1)
- inppl1a (inositol polyphosphate phosphatase like 1a)
- isl2a (ISL LIM homeobox 2a)
- itga8 (integrin subunit alpha 8)
- jam3b (junctional adhesion molecule 3b)
- klf6a (KLF transcription factor 6a)
- lamb1a (laminin subunit beta 1a)
- mdka (midkine a)
- meis1b (Meis homeobox 1 b)
- mlc1 (modulator of VRAC current 1)
- mmp14b (matrix metallopeptidase 14b (membrane-inserted))
- mmp15b (matrix metallopeptidase 15b)
- myh10 (myosin, heavy chain 10, non-muscle)
- myo18aa (myosin XVIIIAa)
- myo1b (myosin IB)
- ndrg4 (NDRG family member 4)
- net1 (neuroepithelial cell transforming 1)
- notch3 (notch receptor 3)
- nr2f1a (nuclear receptor subfamily 2, group F, member 1a)
- nr2f2 (nuclear receptor subfamily 2, group F, member 2)
- otx2b (orthodenticle homeobox 2b)
- pax9 (paired box 9)
- pcdh18b (protocadherin 18b)
- pdgfra (platelet-derived growth factor receptor, alpha polypeptide)
- plod1a (procollagen-lysine, 2-oxoglutarate 5-dioxygenase 1a)
- rab11a (RAB11a, member RAS oncogene family)
- rpl36 (ribosomal protein L36)
- s1pr1 (sphingosine-1-phosphate receptor 1)
- shox (shox homeobox)
- shox2 (shox homeobox 2)
- slc1a2b (solute carrier family 1 member 2b)
- slc4a4a (solute carrier family 4 member 4a)
- slc6a9 (solute carrier family 6 member 9)
- slit3 (slit homolog 3 (Drosophila))
- smad1 (SMAD family member 1)
- sox5 (SRY-box transcription factor 5)
- sox9a (SRY-box transcription factor 9a)
- sp9 (sp9 transcription factor)
- sptan1 (spectrin alpha, non-erythrocytic 1)
- srgap2 (SLIT-ROBO Rho GTPase activating protein 2)
- tbx2b (T-box transcription factor 2b)
- wls (Wnt ligand secretion mediator)
- yap1 (Yes1 associated transcriptional regulator)
- zeb1b (zinc finger E-box binding homeobox 1b)

Gene set: embryonic skeletal joint morphogenesis (GO:0060272)
